GO term: tRNA wobble base lysidine biosynthesis
Species: Aspergillus nidulans FGSC A4
Database: Gene Ontology annotations
Description: The process in which the carbonyl of cytosine at position 34 of a tRNA is post-transcriptionally replaced by lysine.
Identifier: GO:0002136
Parent terms: is a tRNA wobble cytosine modification
Aspect: biological process
Evidence codes: IBA biological aspect of ancestor

Genes annotated directly (1):
- ANIA_00114 (tRNA lysidine(34) synthetase): involved in, IBA
